# cysteine-S-conjugate beta-lyase activity

Organism: Sus scrofa
Source: Gene Ontology annotations
Aspect: molecular function
Evidence codes: IEA electronic annotation

Catalysis of the reaction: S-substituted L-cysteine + H2O = a thiol + NH4+ + pyruvate.

Genes annotated directly (2):
- KYAT3 (kynurenine aminotransferase 3): enables, IEA
- KYAT1 (kynurenine aminotransferase 1): enables, IEA

Identifier: GO:0047804
Synonyms: cysteine-S-conjugate b-lyase activity
Parent terms: is a carbon-sulfur lyase activity
